Gene list: GOBP_RETROGRADE_PROTEIN_TRANSPORT_ER_TO_CYTOSOL
Species: Mus musculus
Database: MSigDB 2026.2.Mm, GO biological process
Description: retrograde protein transport, ER to cytosol
Exact source: GO:0030970

Members (29):
H13, Bcap29, Rhbdd1, Derl2, Hsp90b1, Bcap31, Edem2, Derl1, Derl3, Os9, Ubac2, Sec61b, Herpud1, Ube2j1, Syvn1, Faf2, Aup1, Selenos, Ube2g2, Sel1l, Tmem129, Ufd1, Vcp, Yod1, Erlec1,
Nploc4, Afg2b, Svip, Edem1
